Organism: Mus musculus
Source: Alliance of Genome Resources curated wild-type expression
Aspect: anatomical structure

Genes expressed here (19):
- Nos1 (nitric oxide synthase 1, neuronal): (TS27, immunohistochemistry) PMID:22262671
- Cul5 (cullin 5): (TS28, knock-in reporter) PMID:30269386; (TS22, knock-in reporter) PMID:30269386; 3 more
- Zic4 (zinc finger protein of the cerebellum 4): (TS27, RNA in situ) PMID:15895369
- Sox2 (SRY (sex determining region Y)-box 2): (TS24, immunohistochemistry) PMID:39557142; (TS26, immunohistochemistry) PMID:39557142
- Efnb2 (ephrin B2): (TS24, immunohistochemistry) PMID:8947026
- Foxj1 (forkhead box J1): (TS28, immunohistochemistry) PMID:39557142
- Sspo (SCO-spondin): (TS28, northern) PMID:12909363
- Id1 (inhibitor of DNA binding 1, HLH protein): (TS24, RNA in situ) PMID:7637581
- Alk (anaplastic lymphoma kinase): (TS23, RNA in situ) PMID:37291945
- Ccdc39 (coiled-coil domain containing 39): (TS26, immunohistochemistry) PMID:29317443
- Tnk2 (tyrosine kinase, non-receptor, 2): (TS28, RNA in situ) PMID:16052498
- Lingo1 (leucine rich repeat and Ig domain containing 1): (TS27, immunohistochemistry) PMID:18186492; (TS24, immunohistochemistry) PMID:18186492; 1 more
- Rfx4 (regulatory factor X, 4 (influences HLA class II expression)): (TS27, RNA in situ) PMID:12925582
- Tead1 (TEA domain family member 1): (TS28, immunohistochemistry) PMID:39557142; (TS26, immunohistochemistry) PMID:39557142; 1 more
- Efnb1 (ephrin B1): (TS24, immunohistochemistry) PMID:8947026
- Sema4f (sema domain, immunoglobulin domain (Ig), TM domain, and short cytoplasmic domain): (TS22, RNA in situ) PMID:21945643; (TS27, RNA in situ) PMID:21945643; 3 more
- Msx1 (msh homeobox 1): (TS22, knock-in reporter) PMID:12874124
- Dab2 (disabled 2, mitogen-responsive phosphoprotein): (TS22, immunohistochemistry) PMID:18680569; (TS24, immunohistochemistry) PMID:18680569
- Epha7 (Eph receptor A7): (TS22, immunohistochemistry) PMID:10640695; (TS27, immunohistochemistry) PMID:10640695

Structure: subcommissural organ
Identifier: EMAPA:35828
Parent terms: part of tectum; part of forebrain-midbrain boundary region
